# ZNF596 (zinc finger protein 596)

Organism: Homo sapiens
Source: ChEA3 tissue library, skin
Content: genes co-expressed with the factor in samples of this tissue

Co-expressed genes (300):
RPS3AP2, MOV10L1, PTEN, MTPAP, MZT1P2, CYCSP52, LILRA2, SLC9B1, CYP3A43, AF277315.13, IFT20, GTPBP8, FRRS1L, RP11-644F5.10, AKR1C6P, RP11-362F19.2, AC009961.2, RP3-435K13.1, ATP1A4, RP11-613H2.2, MEIS1, HNRNPMP2, RWDD2B, CAPZA1, BCL2L15,
SLC25A34, LRRC28, CNBD2, SCN11A, ZNF568, CTRC, MISO1, ASB18, RP11-153I24.5, ADAM3A, LINC03042, PSMD10P3, IAPP, NUDCD2, SLC7A9, SLC25A42, MYT1L, ABHD1, TCF23, LGSN, PRSS40A, MORN3, WDR93, NR1I3, CYP17A1,
RPS6P20, RP11-119F7.3, SIGLEC11, SIGLEC8, AC063976.7, PPP1CB, RPL9P32, CSNK1A1, SEC22B, CCDC198, MTCO1P25, STMND1, KCNA7, RP11-208P4.1, PTCHD1, DNAJC3, FCAR, SLC26A8, NYAP2, GRK7, SLC36A2, SCIMP, ZNF169, HECW1, TLK1,
TBC1D24, ZNF843, AC110926.4, CTC-543D15.1, PSPN, MTND4P30, CCDC28B, NLRP8, ACTR10, RP11-229P13.2, NLRP12, DOCK8-AS1, RP11-583F2.1, AP006285.1, AP006285.2, ZIM3, TERB1, TSC22D2, CTD-2521M24.4, SPCS2P4, SLC28A2, FTLP3, RP11-617J18.1, GLRA3, RP11-464D20.2,
ACTG1P9, C1orf167, MEFV, DPYD, ZNF969P, ZNF835, RP11-681L4.1, FTL, CCDC27, SLC41A2, DPYSL2, USP9YP3, CYP8B1, KCNK3, SKP1, SRSF6, ACOXL, CH17-472G23.2, RP11-344N17.12, HSPE1-MOB4, SVOP, PTGR2, DAND5, PDCD6IPP2, LSM12,
IFT25, ACBD7, YWHAQP5, FCRL2, RP11-804M7.1, AC016712.1, ATP1B4, PTGES3L, TWSG1, CRYZL1, RPIAP1, LRRC49, RGS13, FFAR4, RP11-111F16.2, AK9, RP11-330C7.3, AC156455.2, MORF4L1, MYCBPAP, ONECUT3, UNGP1, CYP1A2, TSPYL1, ANGPTL6,
AQP6, MOCS3, RP11-566K19.12, RP11-809N15.3, ATP6V0D2, IFITM2, DCUN1D4, ST18, CATIP, PRXL2C, TBL1XR1, HRH4, SLC22A11, F2RL3, SCN3B, RP11-665C16.9, TRAPPC2, TVP23C, COPS5, DTWD1, C6orf62, EFHB, RP11-511B7.1, ACSL6, IYD,
CYP4V2, PCDH11Y, PDS5B, GSTT4, CDH18, SRP14, PCDHGA8, HMGB4, DRC8, PLEKHD1, IZUMO1, CEACAM22P, CATSPERG, NPFFR1, NANOGP1, RP11-270M14.1, GAPDHP72, MSANTD1, AC005176.2, DFFB, PDE4C, C2orf80, IFT74, SULT2A1, C2CD4A,
DGKB, ZNF556, AC073551.1, ARHGDIG, HAMP, RP11-124D2.7, AK6, RPL3P3, EEF1A1P8, RP11-268I9.4, RP11-169L17.3, MRPL32, GOLGA6L22, PIGP, TOR1AIP2, RP11-762B21.5, MESTP4, TMSB4XP4, SLC68A2P, FAM186A, PSMD9, ZNF321P, PRR19, CTC-539A10.7, CTD-2179L22.1,
IZUMO2, LRRC37A5P, OTUD6A, IL15, HNRNPA1L3, MAEL, AC008132.13, NDUFV2P1, NCMAP, NOS2P3, TBXA2R, DMBT1L1, CALM2, HSD17B13, RP11-483G21.3, TLR10, SYNPO2L, FRMPD3, GTF2H5, SYT5, SLC13A5, IL40, RP11-44F14.1, MARCKS, PRND,
KCTD19, RP11-849H4.2, RP11-209D20.2, CTCFL, PRTFDC1, RP11-791G16.2, A1BG, TMPRSS11BNL, KRT8P24, GAPDHP61, YWHAZP2, SPIB, LRRD1, IQCC, RP11-5A11.1, LIMCH1, EXD1, NPM1P29, GPR82, IL10, IL12B, PLA2G2C, RP11-820K3.3, ADRA1A, CMB9-22P13.1,
EEF1A1P22, RP11-58E21.1, HCAR1, AC111200.2, MED11, OR13I1P, NABP1, SH2D6, HMGB1P39, RAP2B, C5AR2, NMNAT1, AC074019.2, ZNF713, RP11-365F18.3, CRYBA1, BRDT, AKIP1, MKRN9P, CRIPT, BBIP1, RP11-820K3.4, MYLK, RPL7P6, RPL21P123
